Relations of Homo sapiens CPEB2 in MSigDB transcription factor motif sets, through Pathway Commons

CPEB2 has its expression controlled by MIF; RFX1.